ARF1
Homo sapiens, Harmonizome dataset Guide to Pharmacology Protein Ligands of Receptors

ADP-ribosylation factor 1. ADP-ribosylation factor 1 (ARF1) is a member of the human ARF gene family. The family members encode small guanine nucleotide-binding proteins that stimulate the ADP-ribosyltransferase activity of cholera toxin and play a role in vesicular trafficking as activators of phospholipase D. The gene products, including 6 ARF proteins and 11 ARF-like proteins, constitute a family of the RAS superfamily. The ARF proteins are categorized as class I (ARF1, ARF2 and ARF3), class II (ARF4 and ARF5) and class III (ARF6), and members of each class share a common gene organization. The ARF1 protein is localized to the Golgi apparatus and has a central role in intra-Golgi transport. Multiple alternatively spliced transcript variants encoding the same protein have been found for this gene. [provided by RefSeq, Jul 2008] (NCBI Entrez Gene Database, 375)

Link: http://www.guidetopharmacology.org/GRAC/LigandDisplayForward?ligandId=375
Set type: ligand (protein)
Association: receptor-ligand (protein) associations by expert curation
Measurement: association by literature curation

Genes (1):
- PLD2 (phospholipase D2)
